Disease: growth hormone insensitivity syndrome with immune dysregulation 2, autosomal dominant
Species: Homo sapiens
Database: GenCC gene-disease validity submissions
Identifier: MONDO:0100219

Genes (1):
- STAT5B (signal transducer and activator of transcription 5B): strong (autosomal dominant, Labcorp Genetics (formerly Invitae)) PMID:29844444; strong (autosomal dominant, PanelApp Australia) PMID:29844444; moderate (autosomal dominant, ClinGen) PMID:9575217 PMID:20606392
